Organism: Sus scrofa
Source: Gene Ontology annotations
Aspect: cellular component
Evidence codes: IEA electronic annotation

Genes annotated directly (3):
- THBS1: part of, IEA
- THBS3: part of, IEA
- THBS2: part of, IEA

GO term: thrombospondin complex
A homotrimeric or homopentameric glycoprotein that functions at the interface of the cell membrane and the extracellular matrix through its interactions with proteins and proteoglycans, such as collagens, integrins and fibronectin, to regulate matrix structure and cellular behaviour.
Identifier: GO:1990341
Parent terms: is a extracellular protein-containing complex; part of non-collagenous component of interstitial matrix
